Russell-Silver syndrome
Homo sapiens, DisGeNET, all sources

UMLS: C0175693
Class: Disease or Syndrome

Score 0.3 or more (10):
- IGF2 (insulin like growth factor 2)
- H19 (H19 imprinted maternally expressed transcript)
- HMGA2 (high mobility group AT-hook 2)
- CDKN1C (cyclin dependent kinase inhibitor 1C)
- PLAG1 (PLAG1 zinc finger)
- IGFBP3 (insulin like growth factor binding protein 3)
- CSH1 (chorionic somatomammotropin hormone 1)
- IGFBP1 (insulin like growth factor binding protein 1)
- FOXP2 (forkhead box P2)
- GH2 (growth hormone 2)

Score 0.1 to 0.3 (15):
- ATR (ATR checkpoint kinase)
- KRAS (KRas proto-oncogene, GTPase)
- PTPN11 (protein tyrosine phosphatase non-receptor type 11)
- RAF1 (Raf-1 proto-oncogene, serine/threonine kinase)
- RIT1 (Ras like without CAAX 1)
- SOS1 (SOS Ras/Rac guanine nucleotide exchange factor 1)
- LZTR1 (leucine zipper like post translational regulator 1)
- CPAP (centrosome assembly and centriole elongation protein)
- CEP63 (centrosomal protein 63)
- GRB10 (growth factor receptor bound protein 10)
- UROD (uroporphyrinogen decarboxylase)
- BSCL2 (BSCL2 lipid droplet biogenesis associated, seipin)
- RSS
- INS-IGF2 (INS-IGF2 readthrough)
- H19-ICR

Score below 0.1, mostly text-mined (79):
SMS, TGM1, MEST, WDR20, GH1, IGF1, IGF1R, KCNQ1OT1, TSPO, EGFR, KCNQ1, PCNA, PLAGL1, WASHC5, CTCF, CPA4, ZFP57, AIF1, AMT, ANXA1, BAAT, CHRM3, COL1A1, DDC, DES,
RCAN1, EGF, FGFR3, FOLR1, GARS1, GART, GCSH, GDNF, GFAP, GHR, GLDC, GNAS, GPI, NR3C1, HIC1, HOXA4, HSPB1, KCNE1, KPNA2, NEUROD1, NFE2L2, PDGFRB, PGR, PIK3CA, PIK3CB,
PIK3CD, PIK3CG, PTCH1, RASGRF1, SPAST, SRF, TLR3, HSP90B2P, PHLDA2, SGCE, AIFM1, MAD2L1BP, PEG10, KIF1B, OBSL1, HSPB8, COPG2, CCDC22, KCNIP1, IGF2-AS, MBD3, COPG2IT1, MEG3, NSD1, OSBPL5,
CTCFL, ZACN, SPG38, LOC105274310
